5'-(N(7)-methyl 5'-triphosphoguanosine)-[mRNA] diphosphatase activity
Xenopus tropicalis, Gene Ontology annotations

Catalysis of the reaction: a 5'-end (N2,N2,N7-trimethyl 5'-triphosphoguanosine)-ribonucleoside in mRNA + H2O = a 5'-end diphospho-ribonucleoside in mRNA + 2 H+ + N7-methyl-GMP. Can also use (N7-methyl 5'-triphosphoguanosine)-ribonucleoside in mRNA as a substrate.

Identifier: GO:0140932
Synonyms: m(7)GpppN m(7)GMP phosphohydrolase activity; m(7)GpppX diphosphatase activity; m(7)GpppX pyrophosphatase activity
Parent terms: is a pyrophosphatase activity
Aspect: molecular function
Evidence codes: IEA electronic annotation

Genes annotated directly (1):
- dcps (decapping enzyme, scavenger): enables, IEA
